microRNA set: 0610031J06Rik
Species: Mus musculus
Database: miEAA, miRTarBase mature

microRNAs (1):
- mmu-miR-26a-5p
